Organism: Candida parapsilosis CDC317
Source: Gene Ontology annotations
Aspect: biological process
Evidence codes: IEA electronic annotation

Genes annotated directly (2):
- CDC14 (phosphoprotein phosphatase): acts upstream of or within, IEA
- DBF2 (serine/threonine-protein kinase): acts upstream of or within, IEA

GO term: positive regulation of mitotic spindle elongation
Any process that activates or increases the frequency, rate or extent of mitotic spindle elongation.
Identifier: GO:1902846
Synonyms: positive regulation of spindle elongation during mitosis; up regulation of mitotic spindle elongation; up regulation of spindle elongation during mitosis; up-regulation of mitotic spindle elongation; up-regulation of spindle elongation during mitosis; upregulation of mitotic spindle elongation
Parent terms: is a regulation of mitotic spindle elongation; is a positive regulation of mitotic sister chromatid segregation
Regulates: positively regulates mitotic spindle elongation
